Transcription factor: MXD4 (MAX dimerization protein 4)
Species: Homo sapiens
Database: ChEA3 tissue library, other lower GI
Content: genes co-expressed with the factor in samples of this tissue

Co-expressed genes (300):
PTMS, BTBD2, NSMF, AP2A1, EFEMP2, LMF2, AHDC1, PRKCSH, PLD3, BOK, BIN1, UBXN6, OAF, SCYL1, BMP1, CD81, DCTN1, PTOV1, GNAI2, NUMBL, LGALS3BP, SOX12, LRP3, SSBP4, BRAT1,
SORBS3, NFATC4, DBN1, GTPBP6, PCED1A, SH3GL1, OTUD5, PCBP4, NELFB, NOTCH3, CTDSP1, GNL1, SLC2A4RG, OBSL1, EBF4, ADAMTS7, PTPN23, NXN, GPSM1, PCDHGC3, MAN1B1, FKBP8, CD99, IGFBP2, NRBP1,
PKN1, GPC1, P3H3, SERPINH1, IFFO1, MAGED2, GAA, MARVELD1, TBX2, PALM, HIC1, ZNF358, SMARCB1, USP11, CYB5R3, SIX5, AP2M1, MEIS3, SCAF1, FAM53B, TRIM28, PSMD3, SMARCD3, SGSH, CRTC1,
PRKACA, CIZ1, TSPAN9, DGCR2, TRIP6, PRCC, PLOD1, SLC39A13, ZFTRAF1, SMPD4, OSBPL5, SGTA, ULK1, SLC44A2, RTL8C, NAB2, LTBP3, STMN3, RNH1, B4GALT2, CNP, NLGN2, PTH1R, ISLR, CSNK1E,
WIZ, TLE5, ATP13A1, RFNG, DHX30, EVA1B, GIT1, SF3B2, ATG9A, MEPCE, LTBP4, RARG, AGAP3, RXRB, MAGED4B, RAB34, BAG6, RNF40, TPRA1, AEBP1, FBLN1, RHBDF1, TCF3, GDI1, SLC2A8,
ZNF580, PDLIM7, CD276, RAB3IL1, CENPT, GPS1, ZNF703, PPIB, GRINA, TRAF7, RING1, TAB1, APEX1, VEGFB, TGFB1I1, EGLN2, SETD1A, RAB11B, CMTM3, UBE2M, SAMD11, CDK16, BAX, SNX21, EFS,
LRRC8A, UBTF, DLGAP4, PLOD3, NAGLU, ATN1, MEN1, ZYX, MAP1LC3A, B4GALNT4, LAMB2, STRN4, MARCKSL1, SF1, MYO1C, SEPTIN9, LRPAP1, DAPK3, TAF6, PRMT1, NT5DC2, BAP1, INTS11, ZC3H18, SMO,
MED16, MBD3, ACTR1B, CENPB, TRMT2A, NRXN2, HDAC5, COL1A1, GNB2, RPL12, OLFML3, USF2, CD248, RHOT2, MAF1, CIC, MLF2, PGAP3, FHOD1, ECM1, EMD, KLHL22, CCS, CTSF, CHPF2,
RNF187, ARFGAP1, PDLIM1, EVI5L, SIGMAR1, TMEM259, AKT1S1, SLC66A2, NCKAP5L, CDC42EP4, SART1, CDK4, SCARF2, STX5, CSK, STARD3, PTPA, FZD2, RNPS1, SF3A2, GYPC, CDIPT, ARF5, NCOR2, CTB-50L17.10,
ZDHHC8, ADGRL1, DDAH2, OAZ1, DAXX, PPP5C, PCGF2, ERF, MAGED1, APBB1, ARHGAP1, FAM89B, HSPA12B, NCAPH2, CTDNEP1, CARM1, BCKDK, MFGE8, PIGQ, FZR1, MDK, RIC8A, EHMT2, NDN, CPNE1,
DLG4, FGD1, CST3, EMC10, OGFR, FHIP2B, ADAMTS10, CIRBP, MXRA8, PCIF1, NOC2L, PUF60, ZNF362, TEAD2, SRRT, TBKBP1, CDC37, MAP3K6, NECTIN2, RANBP3, LY6E, TMEM198B, NDUFV1, PPP2R1A, RTL5,
GAS6, SLC4A3, VPS16, KEAP1, ARID5A, THY1, SLC25A6, B3GALT6, EEF1D, LSS, RNF31, KLHDC3, PDE4A, PTK7, PLPPR2, CHERP, TMEM109, CD151, DTX1, SNX17, STK25, WASF2, RASL12, RPL18A, SHFL
